# SREBP signaling pathway

Organism: Candida albicans SC5314
Source: Gene Ontology annotations
Aspect: biological process
Evidence codes: IBA biological aspect of ancestor; IEA electronic annotation

The series of molecular signals from the endoplasmic reticulum to the nucleus generated as a consequence of decreased levels of one or more sterols (and in some yeast, changes in oxygen levels) and which proceeds through activation of a sterol response element binding transcription factor (SREBP) to result in up-regulation of target gene transcription.

Genes annotated directly (1):
- CAALFM_C205350CA (uncharacterized protein): acts upstream of or within, IEA | involved in, IBA

Genes annotated directly: acts upstream of or within, IEA (8):
- CAALFM_CR05460WA (uncharacterized protein)
- CDC48 (AAA family ATPase)
- RIM111
- CAALFM_C604470CA (ubiquitin-protein ligase)
- CAALFM_C403920WA (uncharacterized protein)
- ECS3
- UBC4 (E2 ubiquitin-conjugating protein)
- SNF1 (AMP-activated serine/threonine-protein kinase catalytic subunit)

Identifier: GO:0032933
Synonyms: endoplasmic reticulum to nucleus sterol response pathway; endoplasmic reticulum-nuclear sterol response pathway; ER to nucleus sterol response pathway; ER-nuclear sterol response pathway; positive regulation of sterol regulatory element binding protein target gene transcription; positive regulation of sterol regulatory element binding protein target gene transcription involved in sterol depletion response
Parent terms: is a ER-nucleus signaling pathway; is a cellular response to sterol depletion
